Organism: Homo sapiens
Source: DisGeNET, all sources
Class: Neoplastic Process

Score 0.1 to 0.3 (6):
- EPO (erythropoietin)
- FLI1 (Fli-1 proto-oncogene, ETS transcription factor)
- FLII (FLII actin remodeling protein)
- HBB (hemoglobin subunit beta)
- HBG1 (hemoglobin subunit gamma 1)
- HBG2 (hemoglobin subunit gamma 2)

Score below 0.1, mostly text-mined (230):
GATA1, JAK2, EPOR, FANCB, RAB8A, SPI1, TP53, NFE2, DNASE1, GYPA, KIT, ABCB1, STAT3, TAL1, ABL1, ACTB, AQP1, CSF2, GYPB, GYPE, HBE1, TGFB1, NPTN, HBB-LCR, ALAS2,
BCL2, RUNX1, CR1, GLB1, HBA1, HBA2, HSF2, HSPA4, IL6, KRT7, NME1, NOTCH1, PF4, PPARG, SRGN, STAT5A, STAT5B, TBXA2R, TFRC, TGFBI, TGM2, TNF, WT1, GFI1B, ERVW-1,
SCLY, MINDY4, ERVK-20, PARP1, ADRA1A, ADRA2B, AKR1B1, ALOX12, ANXA4, ANXA6, BAX, BCR, BMI1, BRS3, BTK, CALCR, CASP3, CD19, TNFRSF8, CD34, CD44, CDKN1A, CEBPA, COL11A2, CPOX,
CTNNB1, CYLC1, CYLC2, DKC1, DMD, E2F1, E2F4, E2F6, EDNRA, EGR1, ELF4, EPAS1, EPHB2, ERG, EZH2, FDXR, FECH, FLT4, FUT8, G6PD, GAB1, GFI1, GP1BA, GPR42, GSTP1,
HBD, HBQ1, HBZ, HMOX2, HNRNPA1, HOXD3, HRAS, PRMT1, HSP90AA1, HSPG2, ID3, IDH2, IDUA, IL3, IL5, IL5RA, IL11, ILF3, INHBA, ITGA2B, JAK3, LPA, LYL1, SMAD7, ME2,
MEFV, MLF1, ABCC1, MTTP, MYC, NFE2L2, NONO, NRAS, P2RY6, PBX2, PCNA, PDGFB, PIK3CA, PIK3CB, PIM1, PIK3CD, PIK3CG, PLAT, PML, POU2F1, MAPK1, MAPK3, MAPK8, PTGS2, NECTIN1,
RAB2A, RARA, RARG, RELA, RPS6KB2, SHMT2, SIX1, SLC4A1, SLC22A1, SPIB, SPTAN1, SRI, SSTR4, STAT1, SYT1, TBXAS1, PRDX2, TFCP2, TFF3, TFPI, TFR2, TGFB2, TH, THRA, TIMP1,
TPI1, VEGFA, WRN, CNBP, ZNF148, CXCR4, MAFK, BECN1, S1PR4, HCAR3, TRPA1, CLDN10, PDCD5, LPAR2, LONP1, ATG5, ABCB6, ATP6AP2, PIAS3, PRMT5, CARM1, ATG7, HEXIM1, CXCR6, NUDC,
PRDX3, STK38, RASA3, KDM1A, TBC1D9, CYP2S1, UCKL1, HEMGN, SLC12A9, ACKR3, MTUS1, ZNF410, ERVK-6, GORASP1, WNK1, SLC25A18, UBASH3B, PTPMT1, PDIK1L, ZFPM1, MIRLET7C, MIR23A, MIR17HG, MIR486-1, POTEF,
CD24, COMMD3-BMI1, ERVK-18, ERVK-32, LOC110011217

Disease: Adult Erythroleukemia
UMLS: C2347748
